Defective factor VIII causes hemophilia A
Homo sapiens, Harmonizome dataset Reactome Pathways 2024

Link: https://reactome.org/PathwayBrowser/#/R-HSA-9662001
Set type: pathway
Association: protein-pathway associations from curated pathways
Measurement: association by literature curation

Genes (7):
F8, F2, F9, TPST1, F10, TPST2, VWF
